Gene set: Human papillomavirus 167 E7 (gene: E7)
Species: Homo sapiens
Database: Enrichr library Virus-Host PPI P-HIPSTer 2020
Set type: human proteins that interact, or are predicted to interact, with a virus or viral protein
Resource: http://phipster.org/

Genes (31):
RB1, UBC, VCAM1, UBD, MSN, GRB2, ARHGEF4, SUMO1, SRC, CD8A, ESR1, RBL1, EZR, SUV39H1, EGFR, TP53, ITGA4, PFAS, B2M, TARS1, TRIM28, RAD23B, SQSTM1, ELAVL1, SMAD3,
SUMO2, RBL2, FN1, CBX4, BRCA1, VARS1
